zim-1 (C2H2-type domain-containing protein)
Caenorhabditis elegans, ChIP-Atlas target genes

Method: ChIP-seq peaks within 1 kb of the transcription start site, averaged over public experiments; at most 1,000 genes are listed

Genes ranked by mean peak score (1000):
srx-93, srh-104, djr-1.2, F16G10.9, nhr-163, B0205.9, M70.1, F28H1.5, cnk-1, unc-82, W01A11.1, snt-5, R04F11.5, R04F11.3, R04F11.2, Y73F8A.15, Y73F8A.14, gsox-1, sre-40, pck-2, rpl-10a, Y71F9AL.9, C26H9A.3, cmtr-1, rps-10,
tmem-39, sec-61.A, rps-18, ZK1053.2, rpl-38, sri-5, rsr-1, T25D1.3, rpl-19, pqn-20, rplp-2.1, etfm-1, ttc-7, ddp-1, T26A8.4, pdtf-1, F33H12.1, pacl-1, eif-3.C, AH10.2, rps-24, T07A9.14, rpl-36A, nuo-1, nbs-1,
C09H10.4, C53C11.4, cup-14, ndub-8, srpa-68, srh-16, helq-1, C55C3.8, wip-1, larp-1, ntl-11, T10B5.3, set-16, drr-2, C34C12.8, dnj-9, Y54B9A.1, C08H9.16, oma-1, C09G9.5, rsl-24D1, col-106, Y53F4B.26, rps-23, dpm-3,
eelo-2, Y51B9A.5, fbxa-15, fbxl-2, rps-17, K08F11.1, Y4C6A.3, fdx-2, tomm-20, gpap-1, scpr-1, trf-2, nhr-47, dnj-19, T04B8.1, fust-1, wve-1, R06C1.4, frm-5.2, rpl-21, C14B9.10, W04C9.6, W04C9.2, hst-2, pafo-1,
Y53F4B.7, C55A6.7, C55A6.11, ZC262.4, thoc-7, nduf-11, haf-3, F57A10.2, tag-267, tag-266, spcs-3, K12H4.6, K12H4.5, K12H4.3, ivph-3, oma-2, rpl-18, nfyb-1, mdt-19, apb-1, Y62E10A.3, vamp-8, ufbp-1, C14A11.9, col-52,
hex-3, fbxb-85, tmie-1, smu-1, rps-7, rpl-37.1, srv-11, pdhk-2, dbt-1, phm-2, Y73F8A.26, plx-1, K07C5.3, K07C5.13, mics-1, lpd-9, erh-1, hpr-17, F32A11.1, mrpl-37, lin-38, rpb-3, pas-4, R11A5.6, reps-1,
gtf-2F2, Y39B6A.37, cyc-1, eef-1B.1, aco-2, F54H12.5, fau-1, rpl-39, C26F1.3, T02H6.1, rps-25, wago-4, F58G1.2, rpl-6, plg-1, rpl-29, B0513.4, sec-3, gex-3, F39E9.14, rpb-11, W01G7.4, vps-4, T08D2.6, frpr-14,
K07E8.7, ran-5, R12C12.6, cosa-1, Y71H2AM.11, smr-1, F26F2.8, F26F2.7, attf-3, tra-3, sar-1, dld-1, nspg-9, pqn-70, lam-1, W03F8.4, nos-3, Y53C12B.1, rps-3, sna-3, npp-9, golg-4, F59A2.5, rpa-2, mrpl-12,
Y39A1A.22, Y39A1A.21, Y39A1A.20, Y62H9A.7, rack-1, rpl-22, ify-1, tag-65, ccz-1, rplp-1, phb-1, rpl-27A, Y80D4G.2, vps-22, eel-1, C27F2.9, unc-45, W07E6.5, Y94H6A.3, dnsn-1, C24H12.4, set-21, rpl-7A, nhr-247, wrt-5,
pcn-1, top-2, npp-3, clec-9, Y77E11A.12, srh-246, clec-223, ztf-7, Y8A9A.2, tomm-22, patr-1, dna-2, rps-28, Y41D4B.4, R03D7.2, scc-1, rpn-5, mrck-1, rpl-26, cpf-1, Y22D7AL.4, alkb-1, Y51H7C.9, hrpu-2, cct-8,
Y55F3AR.2, F08A8.8, Y57G11C.8, K08D8.6, K08D8.1, zip-4, nol-58, gtf-2H5, rps-5, hrpu-1, fbxb-14, cdc-37, W08F4.3, nud-1, cogc-4, snf-6, mtg-1, sqrd-1, lnkn-1, famh-136, H05C05.4, H05C05.1, sre-47, fbxo-11.2, vbh-1,
rps-11, mrpl-17, Y54E10A.6, mcm-7, hpo-18, figl-1, enee-1, cisd-3.2, Y67D2.5, pkhm-2, W09C5.12, snr-3, rsp-5, rfc-4, eef-1A.1, Y87G2A.18, Y87G2A.1, tcc-1, metl-1, ngat-1, ubc-7, Y73B3A.20, Y73B3A.1, simr-1, maph-1.3,
F52E10.4, C36A4.4, C06A5.3, ubxn-3, nuo-2, T10E9.14, ife-3, B0348.10, rplp-2.2, popl-7, magu-1, agt-1, Y62E10A.24, mpz-5, mask-1, clu-1, prp-40, rpl-13A, lias-1, tin-9.2, pde-12, exos-4.1, dli-1, mev-1, ced-9,
T07C4.12, spas-1, cct-3, F54A3.6, C37C3.9, C37C3.2, C37C3.18, npp-20, ccar-1, mlc-7, ubxn-2, zen-4, fkb-2, nova-1, Y59A8B.8, pqn-21, cye-1, tif-1A, ttr-20, ama-1, Y54G11A.2, Y105C5A.15, rps-13, nfx-1, Y41E3.13,
rps-2, C49H3.12, rpl-34, ppm-1.H, nhr-142, F44E7.9, tre-1, dad-1, C09D4.6, C09D4.4, jtr-1, Y77E11A.7, ruvb-2, T22D1.18, eif-3.D, eef-1B.2, R08D7.4, unc-59, W09C5.1, npp-14, cel-1, phb-2, ZK792.7, jhdm-1, mrpl-15,
rde-4, cpt-2, cox-14, Y70G10A.4, C08F8.9, algn-5, Y45G5AM.9, rpb-6, mekk-3, dohh-1, abcf-3, F42A10.5, ubc-20, mxl-2, mog-4, ppm-1.A, agt-2, F09E5.3, cul-3, ndk-1, cert-1, nhx-8, srw-84, snt-2, rps-29,
gfi-3, M163.8, M163.11, rpl-11.2, sftb-1, R10E4.1, misc-1, copb-2, dhhc-7, B0205.1, syf-2, K04G7.1, fbxa-75, pfd-3, rde-2, pfd-6, nipa-1, sel-10, symk-1, rsp-4, rpl-23A.2, ndx-6, F25G6.9, F25G6.1, C34B7.1,
unc-33, rle-1, M162.15, ucr-1, ddx-15, ncap-1, Y110A2AR.1, sqv-8, ZK1307.9, rsp-2, rsp-1, mans-3, B0432.10, F43H9.3, prel-3, rsp-6, F31E3.6, C33H5.13, mat-3, rbm-7, rpl-4, madf-6, C54G6.8, B0041.8, snpc-3.2,
sec-20, klp-20, hpo-38, Y47H10A.4, F40G9.17, rps-16, mut-15, fib-1, snf-7, cct-6, alh-9, C07H6.9, sap-140, asb-2, aakg-1, rps-8, ccdc-12, Y69A2AR.18, ddx-35, F22D6.9, F22D6.8, nrde-2, daf-31, atad-3, K07H8.2,
nucl-1, ZC262.7, snpc-3.1, puf-7, Y61B8B.3, rpb-7, Y54E10BR.2, srg-34, rpl-8, calf-1, ZK829.7, Y37H9A.5, B0511.11, rpl-17, aps-3, Y48G8AL.7, snrp-3, ZK484.6, mdh-2, ddx-17, aip-1, F20H11.4, snr-2, W08E3.4, tba-2,
C47B2.2, spe-38, impt-1, Y52B11A.3, F27D4.7, F27D4.4, sbds-1, smi-1, puf-3, afmd-2, ndab-2, rpb-8, rars-1, chkr-2, F21D5.7, F21D5.6, Y53G8AR.8, Y53G8AR.6, Y41E3.1, phip-1, coa-5, cids-2, car-1, rpl-30, pab-1,
R07E4.5, R07E4.3, mrpl-40, F54C4.4, snu-23, rpb-12, daf-10, aly-2, Y37H2A.1, Y25C1A.8, srh-171, romo-1, fem-2, sumv-2, Y61A9LA.10, F54D11.4, rsp-7, lact-3, snu-13, wshc-2, rpl-31, sac-2, nssp-50, mlt-8, W08F4.7,
wee-1.3, Y53C12A.6, Y53C12A.11, gob-1, nstp-10, mrpl-9, kin-3, his-35, ehbp-1, tipn-1, F23C8.8, set-4, nol-56, cdk-5, rbc-2, ndua-8, Y54F10AM.15, npp-18, lin-13, trr-1, C47D12.2, W05F2.6, W05F2.3, R12A1.3, F17E5.2,
cul-4, szy-20, T23G11.11, T23G11.1, C18E9.5, mboa-7, git-1, spe-45, rps-9, pqn-51, lsm-1, K11D12.14, C32D5.11, algn-7, rpl-41.2, rpl-41.1, gnrr-1, dlk-1, spn-4, spe-39, rps-4, Y43B11AR.3, taf-12, paqr-2, dbd-9,
usp-3, rps-6, chin-1, pnpt-1, cri-3, trap-4, rde-8, hrpk-1, ccf-1, ZC477.3, ima-2, mdf-2, nduv-3, T19A6.1, cox-17, usp-50, Y59A8A.8, pus-1, ctps-1, tftc-1, ppgn-1, rpl-18A, cyc-2.1, Y17G9B.5, F35A5.8,
unc-11, hrpr-1, sms-3, egl-45, kcmf-1, pcmd-1, srt-28, C24B9.3, Y49F6B.19, apd-3, orai-1, W06E11.1, hrpa-1, kin-4, sgo-1, inpp-4B, ucr-2.2, swsn-6, perm-3, clh-5, T24H10.1, cox-6A, clc-23, T21B10.3, sqd-1,
pqn-41, pir-2, B0524.6, arrd-24, syp-5, iff-1, gmps-1, cap-2, E02H9.3, rpl-27, C53H9.3, C53H9.2, ZC250.2, mrps-7, Y57G11C.3, Y20F4.8, rpl-35A, mesp-1, farl-11, acdh-13, cdc-6, acin-1, ippk-1, scyl-1, daf-18,
garr-1, tag-77, mes-6, cks-1, C09G4.4, nath-10, dhs-2, asp-19, nhr-141, cdk-14, Y60A3A.19, timm-17B.1, dpl-1, VB0393L.2, ZC204.13, F37B4.15, rab-7, mex-1, W03C9.5, trap-1, rps-21, rbm-39, atg-3, nra-2, lin-53,
abcf-2, T27E9.2, rpn-2, C23G10.7, uggt-1, nol-6, Y51H7C.3, F44E7.4, samt-1, rga-3, manf-1, Y59A8B.25, K09H11.9, puf-6, prmt-1, cdkr-3, eif-2Bdelta, wapl-1, htz-1, epg-9, nurf-1, kbp-3, idhb-1, chk-2, Y65B4BL.7,
dcp-66, E02C12.12, icd-2, sec-61.G, F32D8.7, F32D8.13, ani-1, urm-1, taf-11.3, sly-1, sip-1, Y53F4B.9, Y53F4B.11, rpl-37A, bop-1, vha-18, pos-1, dnj-15, skih-2, F01G4.4, pisy-1, rde-3, atg-4.1, K04F10.3, trap-3,
sec-61.B, emb-4, usp28, usp-14, top-3A, prp-6, T27A1.1, ahcy-1, spd-5, npp-6, gtbp-1, glt-3, K08F4.3, wwp-1, hecw-1, elmd-1, tars-1, kel-1, M01G12.10, rab-18, par-2, kbp-4, rpsa-1, rbg-3, pabp-2,
marc-3, Y105C5A.10, vps-72, C17E4.11, B0393.8, irld-1, alg-2, cgh-1, K10B2.4, rbm-25, W04D2.4, T28H10.1, rme-4, npp-15, C29E4.13, rpn-9, praf-3, nap-1, T06D8.9, par-5, M117.3, Y57G11C.1130, cyn-1, lelo-2, Y67H2A.2,
Y67H2A.10, B0261.6, rpl-13, glit-1, dnj-14, aps-2, nifk-1, T04A8.8, T04A8.7, zfh-2, nasp-2, chat-1, Y75B12B.1, rog-1, pges-2, iars-1, eef-1A.2, M01G5.1, gly-4, luc-7L3, sftb-6, C50D2.10, lact-9, iscu-1, tin-9.1,
mdt-6, Y57E12AL.6, Y57E12AL.1, lst-6, lst-5, col-72, ppfr-1, Y48G9A.9, Y1A5A.1, C36E8.6, Y51H7C.10, Y69H2.17, sym-3, mpdu-1, F38E1.6, ubql-1, pdi-3, oac-12, srh-179, age-1, Y81B9A.2, prde-1, hat-1, M03C11.3, swp-1,
rpl-23, nhr-48, egas-1, xpo-3, rpl-5, col-38, C49H3.3, fog-1, Y116F11B.17, rpl-3, cyk-7, cpr-6, psr-1, Y54F10AR.1, rpl-12, lin-54, snu-66, ints-9, egl-30, C53H9.4, fubl-3, lgc-46, C17H11.4, rplp-0, Y23H5B.3,
sec-24.1, atl-1, F21H12.3, srw-55, Y39B6A.43, sco-1, C01F1.6, rml-4, F19F10.11, C50E3.5, tbca-1, eif-2gamma, ugt-24, C49A9.6, srv-21, rps-15A, polh-1, gss-1, chch-3, dao-5, snpc-3.4, F21C3.6, nspg-8, F47G3.4, T25B9.9,
T25B9.12, marb-1, ostb-1, nuo-3, mtq-2, arl-8, Y57G11C.1147, sre-13, ogdh-1, fcd-2, ska-3, rps-12, tsn-1, F10G7.9, lin-9, F44B9.8, pgl-3, lgc-26, hil-4, attf-6, mrps-21, jmjd-1.2, F29B9.11, epg-6, pqn-83,
D2005.4, D2005.3, tmem-138, pch-2, atgp-2, Y54G2A.50, F55F10.3, F55F10.1, elk-2, znf-236, F23B12.4, pod-2, eif-2beta, W09B6.4, rpl-32, Y71F9AL.11, tac-1, smg-9, Y54E2A.4, arf-5, Y39A3B.7, mig-5, cct-1, cls-2, R107.5,
pdp-1, ZK973.8, vha-8, C17H12.2, sdha-1, rps-19, hsr-9, clec-12, imb-2, fbxa-221, prpf-4, ppm-2, ekl-1, vha-3, vha-11, ZK856.19, ZK856.16, ZK856.11, Y38F2AL.12, F55F8.3, ntl-4, Y55F3BL.6, npp-27, C49H3.4, B0284.3,
rgs-8.2, klp-18, cogc-2, toc-1, daf-41, pgk-1, hcp-4, hcp-3, R12C12.7, rme-2, T01C3.3, rpn-1, ribo-1, parn-1, K10C8.4, etfr-1, lnp-1, R05G6.5, hcp-1, mtrr-1, jip-1, Y48G1C.8, rsr-2, pqn-87, sec-16A.2
